# Angptl2

Organism: Mus musculus
Source: miEAA, miRTarBase mature

microRNAs (2):
- mmu-miR-181a-5p
- mmu-miR-34b-5p
